K48-linked deubiquitinase activity
Drosophila melanogaster, Gene Ontology annotations

Hydrolysis of a ubiquitin unit from a ubiquitinated protein linked via the Lys48 residue of ubiquitin.

Identifier: GO:1990380
Synonyms: K48-specific deubiquitinase activity; K48-specific deubiquitinating activity; Lys48-specific deubiquitinase activity
Parent terms: is a deubiquitinase activity
Aspect: molecular function
Evidence codes: IBA biological aspect of ancestor; IDA direct assay; IEA electronic annotation

Genes annotated directly (7):
- CG7332 (uncharacterized protein): enables, IEA; IBA
- CG14142 (uncharacterized protein): enables, IEA; IBA
- CG42529 (uncharacterized protein): enables, IDA PMID:36496440
- CG4968 (uncharacterized protein): enables, IDA (has input imd; part of positive regulation of peptidoglycan recognition protein signaling pathway) PMID:36778143
- Vtld (Viral tegument-like deubiquitinase): enables, IDA PMID:36496440
- Usp5 (Ubiquitin specific protease 5): enables, IDA PMID:25152394
- Usp2 (Ubiquitin specific protease 2): enables, IDA (has input imd; part of negative regulation of peptidoglycan recognition protein signaling pathway) PMID:25027767
